Organism: Mus musculus
Source: Mouse Genome Informatics, Mammalian Phenotype annotations of single-gene genotypes

Genes whose perturbation gives this phenotype (55):
- Hgsnat (heparan-alpha-glucosaminide N-acetyltransferase): Hgsnat<tm1a(EUCOMM)Wtsi>/Hgsnat<tm1a(EUCOMM)Wtsi> PMID:27491071
- Ogg1 (8-oxoguanine DNA-glycosylase 1): Ogg1<tm1Yun>/Ogg1<tm1Yun> PMID:23143307
- Tnfrsf1b (tumor necrosis factor receptor superfamily, member 1b): Tnfrsf1b<tm1Imx>/Tnfrsf1b<tm1Imx> PMID:16988041
- Clcn7 (chloride channel, voltage-sensitive 7): Clcn7<tm2Tjj>/Clcn7<tm2Tjj> PMID:19661288; Clcn7<tm1.1Lex>/Clcn7<tm1.1Lex> PMID:20448277
- Hsd17b4 (hydroxysteroid (17-beta) dehydrogenase 4): Hsd17b4<tm1Baes>/Hsd17b4<tm1Baes> PMID:23777740
- Trib2 (tribbles pseudokinase 2): Trib2<Tg(Thy1-Trh/APP*)2.1Ingm>/Trib2<Tg(Thy1-Trh/APP*)2.1Ingm> PMID:21900558
- Gjc2 (gap junction protein, gamma 2): Gjc2<tm1(EGFP)Kwi>/Gjc2<tm1(EGFP)Kwi> PMID:21750683; Gjc2<tm2.1Kwi>/Gjc2<tm2.1Kwi> PMID:21750683; Gjc2<tm2.1Kwi>/Gjc2<+> PMID:21750683
- Slc20a2 (solute carrier family 20, member 2): Slc20a2<tm1a(EUCOMM)Wtsi>/Slc20a2<tm1a(EUCOMM)Wtsi> PMID:23934451
- Slc25a46 (solute carrier family 25, member 46): Slc25a46<atc>/Slc25a46<atc> PMID:28376086
- Lrrk2 (leucine-rich repeat kinase 2): Lrrk2<tm1.1Cai>/Lrrk2<tm1.1Cai> PMID:20064389
- p23-ST1: p23-ST1/p23-ST1 PMID:19924295
- Ppt1 (palmitoyl-protein thioesterase 1): Ppt1<tm1Hof>/Ppt1<tm1Hof> PMID:31578378
- Plp1 (proteolipid protein (myelin) 1): Plp1<tm1Kan>/Y PMID:28836307; Plp1<tm1Kan>/Y PMID:24038504
- Pcdhg: Pcdhg<tm1.1Tman>/Pcdhg<tm1.1Tman> PMID:22884324; Pcdhg<em5Rwb>/Pcdhg<em5Rwb> PMID:31877124; Pcdhg<em41Rwb>/Pcdhg<em41Rwb> PMID:31877124
- Arsg (arylsulfatase G): Arsg<tm1Tdi>/Arsg<tm1Tdi> PMID:22689975
- Wwox (WW domain-containing oxidoreductase): Wwox<em1Mald>/Wwox<em1Mald> PMID:36828035
- Nxnl1 (nucleoredoxin-like 1): Nxnl1<tm1.2Tlev>/Nxnl1<tm1.2Tlev> PMID:20139892
- Slc33a1 (solute carrier family 33 (acetyl-CoA transporter), member 1): Slc33a1<tm1.1Lpu>/Slc33a1<+> PMID:24828632
- Abhd12 (abhydrolase domain containing 12): Abhd12<tm1Crv>/Abhd12<tm1Crv> PMID:23297193
- Fam76b (family with sequence similarity 76, member B): Fam76b<Gt(IST14004H1)Tigm>/Fam76b<Gt(IST14004H1)Tigm> PMID:37643469
- Sod1 (superoxide dismutase 1, soluble): Sod1<m1H>/Sod1<m1H> PMID:25468678
- Chsy1 (chondroitin sulfate synthase 1): Chsy1<tm1Lex>/Chsy1<tm1Lex> PMID:31754016; Chsy1<skt>/Chsy1<tm1Lex> PMID:31754016
- Mapt (microtubule-associated protein tau): Mapt<tm2.1(FUS)Neas>/Mapt<+> PMID:26842965; Mapt<tm3.1(FUS)Neas>/Mapt<+> PMID:26842965
- Psap (prosaposin): Psap<tm2Suz>/Psap<tm2Suz> PMID:23446636; Psap<tm2Ggb>/Psap<tm2Ggb> PMID:23446636; Psap<tm4.1Ggb>/Psap<tm4.1Ggb> PMID:23446636
- Tspan2 (tetraspanin 2): Tspan2<tm1Hbw>/Tspan2<tm1Hbw> PMID:24038504
- Gns (glucosamine (N-acetyl)-6-sulfatase): Gns<tm1e(EUCOMM)Hmgu>/Gns<tm1e(EUCOMM)Hmgu> PMID:28334745
- Vps35 (VPS35 retromer complex component): Vps35<tm1.1Mjff>/Vps35<tm1.1Mjff> PMID:33745227
- Ndufs4 (NADH:ubiquinone oxidoreductase core subunit S4): Ndufs4<tm1.1Rpa>/Ndufs4<tm1.1Rpa> PMID:20534480; Ndufs4<tm1.1Rpa>/Ndufs4<tm1.1Rpa> PMID:22653057
- Npc1 (NPC intracellular cholesterol transporter 1): Npc1<m1N>/Npc1<m1N> PMID:24391715; Npc1<m1N>/Npc1<tm1.2Apl> PMID:20007718; Npc1<m1N>/Npc1<m1N> PMID:20007718; 2 more
- Rho (rhodopsin): Rho<tm2.1Kpal>/Rho<tm2.1Kpal> PMID:23221340
- Cers6 (ceramide synthase 6): Cers6<tm1.1Kwi>/Cers6<tm1.1Kwi> PMID:23760501
- Scyl1 (SCY1-like 1 (S. cerevisiae)): Scyl1<tm1.1Spel>/Scyl1<tm1.1Spel> PMID:23175812
- Scarb2 (scavenger receptor class B, member 2): Scarb2<tm1Psa>/Scarb2<tm1Psa> PMID:25316793
- Htt (huntingtin): Htt<tm2Detl>/Htt<+> PMID:25609071
- Rsph9 (radial spoke head 9 homolog (Chlamydomonas)): Rsph9<em1Jwji>/Rsph9<em1Jwji> PMID:32709945
- Fam161a (family with sequence similarity 161, member A): Fam161a<Gt(462E7)Cmhd>/Fam161a<Gt(462E7)Cmhd> PMID:24833722
- Grn (granulin): Grn<tm1.1Aidi>/Grn<tm1.1Aidi> PMID:20026663; Grn<tm1Blrl>/Grn<tm1Blrl> PMID:22062772; Grn<tm1.1Geno>/Grn<tm1.1Geno> PMID:22733568; 2 more
- Ercc8 (excision repaiross-complementing rodent repair deficiency, complementation group 8): Ercc8<tm1Jhjh>/Ercc8<tm1Jhjh> PMID:22174697
- Slc9a6 (solute carrier family 9 (sodium/hydrogen exchanger), member 6): Slc9a6<tm1Dgen>/Y PMID:29349289
- Ercc6 (excision repair cross-complementing rodent repair deficiency, complementation group 6): Ercc6<tm1Gvh>/Ercc6<tm1Gvh> PMID:22174697
- Drd2 (dopamine receptor D2): Drd2<tm1Low>/Drd2<tm1Low> PMID:23242137
- Mfsd8 (major facilitator superfamily domain containing 8): Mfsd8<tm1a(EUCOMM)Hmgu>/Mfsd8<tm1a(EUCOMM)Hmgu> PMID:24423645
- Impg2 (interphotoreceptor matrix proteoglycan 2): Impg2<em1Visu>/Impg2<em1Visu> PMID:32265257
- Epg5 (ectopic P-granules 5 autophagy tethering factor): Epg5<tm1Ygz>/Epg5<tm1Ygz> PMID:23479740
- Tardbp (TAR DNA binding protein): Tardbp<tm1.1Neas>/Tardbp<tm1.1Neas> PMID:30625319; Tardbp<tm2.1Neas>/Tardbp<tm2.1Neas> PMID:30625319
- Csf1r (colony stimulating factor 1 receptor): Csf1r<tm1Ers>/Csf1r<+> PMID:25497733
- Cx3cr1 (C-X3-C motif chemokine receptor 1): Cx3cr1<tm1Litt>/Cx3cr1<tm1Litt> PMID:16732273; Cx3cr1<tm1Litt>/Cx3cr1<+> PMID:16732273
- Atp1a3 (ATPase, Na+/K+ transporting, alpha 3 polypeptide): Atp1a3<Myk>/Atp1a3<+> PMID:19666602
- Cd40lg (CD40 ligand): Cd40lg<tm1Imx>/Cd40lg<tm1Imx> PMID:15071493
- Zfp106 (zinc finger protein 106): Zfp106<tm1a(KOMP)Wtsi>/Zfp106<tm1a(KOMP)Wtsi> PMID:26604141
- Ercc2 (excision repair cross-complementing rodent repair deficiency, complementation group 2): Ercc2<tm3Jhjh>/Ercc2<tm3Jhjh> PMID:22174697
- App (amyloid beta precursor protein): App<tm2.1Tcs>/App<tm2.1Tcs> PMID:24728269; App<tm3.1Tcs>/App<tm3.1Tcs> PMID:24728269
- Parl (presenilin associated, rhomboid-like): Parl<tm1.1Bdes>/Parl<tm1.1Bdes> PMID:30578322
- Mdga2 (MAM domain containing glycosylphosphatidylinositol anchor 2): Mdga2<Tg(Prnp-PFN1*G118V)838Kiaei>/Mdga2<+> PMID:28040732
- Slc6a8 (solute carrier family 6 (neurotransmitter transporter, creatine), member 8): Slc6a8<tm1.2Lbar>/Y PMID:27466184

Phenotype: microgliosis
a proliferation or spread of microglia in the area of a degenerative lesion or damaged tissue
Identifier: MP:0008918
Parent terms: is a abnormal microglial cell morphology; is a gliosis
